polyspecific organic cation:proton antiporter activity
Sus scrofa, Gene Ontology annotations

Enables the transfer of various organic cations in exchange for a proton, according to the reaction: H+(out) + organic cation(in) = H+(in) + organic cation(out). The transported substrates are usually toxic molecules, drugs and xenobiotics.

Identifier: GO:0140968
Parent terms: is a proton transmembrane transporter activity; is a antiporter activity
Aspect: molecular function
Evidence codes: IEA electronic annotation

Genes annotated directly (1):
- SLC47A2 (solute carrier family 47 member 2): enables, IEA
